# RPS20

Organism: Saccharomyces cerevisiae
Source: YeastEnrichr library PPI Hubs BioGRID 2018
Set type: interaction partners of the named gene

Genes (53):
PUF3, VID24, SNF1, SNL1, SRO9, RLP7, NAB2, AIM4, SLF1, SSZ1, BRE5, SKI2, SSB2, RPN1, URB1, DSN1, DHH1, SBP1, ESC1, SAM50, GIS2, RIO2, PTC5, TIF35, IXR1,
RPC82, LTV1, CDC28, RTT107, SUP35, COQ9, RPN10, PTC7, NOC4, SSB1, ASC1, ECM29, CRM1, UBC, TIF3, URN1, PRP19, ORC1, TOM1, UBP3, RPN11, CPR6, ULP2, RPF2, UBP13,
FIN1, KRI1, HSP82
